# infantile onset multisystem autoimmune disease 2

Organism: Rattus norvegicus
Source: Rat Genome Database disease ontology annotations
Evidence codes: ISO sequence orthology

An infantile onset multisystem autoimmune disease that has material basis in compound heterozygous mutation in the ZAP70 gene on chromosome 2q12.

Genes annotated directly (1):
- Zap70 (zeta chain of T cell receptor associated protein kinase 70): ISO from OMIM; ISO from ClinVar PMID:25741868

Identifier: DOID:0061161
Synonyms: ADMIO2
Parent terms: is a autosomal recessive disease; is a infantile onset multisystem autoimmune disease
